RNA splicing, via endonucleolytic cleavage and ligation
Sus scrofa, Gene Ontology annotations

Splicing of RNA via recognition of the folded RNA structure that brings the 5' and 3' splice sites into proximity and cleavage of the RNA at both the 3' and 5' splice sites by an endonucleolytic mechanism, followed by ligation of the exons.

Identifier: GO:0000394
Parent terms: is a RNA splicing
Child terms with annotated genes: RNA exon ligation (3); tRNA splicing, via endonucleolytic cleavage and ligation (11); mRNA splicing, via endonucleolytic cleavage and ligation (3)
Aspect: biological process
Evidence codes: IEA electronic annotation

Genes annotated directly (2):
- RTCB (RNA 2',3'-cyclic phosphate and 5'-OH ligase): involved in, IEA
- TSLIG1 (tRNA splicing ligase complex subunit 1): involved in, IEA

Further genes annotated to more specific terms (10):
A0A5G2QGV3 CLP1 ERN1 PYROXD1 RTRAF TRPT1 TSEN15 TSEN2 TSEN34 TSEN54
